Organism: Dictyostelium discoideum
Source: Gene Ontology annotations
Aspect: biological process
Evidence codes: IBA biological aspect of ancestor

Genes annotated directly (1):
- DDB_G0269686 (WD40 repeat-containing protein): involved in, IBA

GO term: negative regulation of fatty acid biosynthetic process
Any process that stops, prevents, or reduces the frequency, rate or extent of the chemical reactions and pathways resulting in the formation of fatty acids.
Identifier: GO:0045717
Synonyms: down regulation of fatty acid biosynthetic process; down-regulation of fatty acid biosynthetic process; downregulation of fatty acid biosynthetic process; negative regulation of fatty acid anabolism; negative regulation of fatty acid biosynthesis; negative regulation of fatty acid formation
Parent terms: is a regulation of fatty acid biosynthetic process; is a negative regulation of fatty acid metabolic process; is a negative regulation of lipid biosynthetic process
Regulates: negatively regulates fatty acid biosynthetic process
